microRNA set: Pyrimidine metabolism
Species: Mus musculus
Database: miEAA, KEGG mature

microRNAs (37):
- mmu-miR-1187
- mmu-miR-1195
- mmu-miR-1198-5p
- mmu-miR-124-3p
- mmu-miR-125b-5p
- mmu-miR-129-5p
- mmu-miR-139-5p
- mmu-miR-149-5p
- mmu-miR-155-5p
- mmu-miR-15a-5p
- mmu-miR-181a-5p
- mmu-miR-223-3p
- mmu-miR-24-3p
- mmu-miR-297a-5p
- mmu-miR-3065-5p
- mmu-miR-3082-5p
- mmu-miR-3089-5p
- mmu-miR-3102-3p
- mmu-miR-324-3p
- mmu-miR-338-5p
- mmu-miR-3470a
- mmu-miR-362-5p
- mmu-miR-376c-3p
- mmu-miR-466a-5p
- mmu-miR-466d-5p
- mmu-miR-466e-5p
- mmu-miR-466i-5p
- mmu-miR-466k
- mmu-miR-466l-5p
- mmu-miR-466p-5p
- mmu-miR-5101
- mmu-miR-511-3p
- mmu-miR-5135
- mmu-miR-741-3p
- mmu-miR-758-3p
- mmu-miR-7b-5p
- mmu-miR-804
